Phenotype: Increased CSF glycine concentration
Species: Homo sapiens
Database: Human Phenotype Ontology gene annotations
Description: Abnormally increased levels of glycine in cerebrospinal fluid.
Identifier: HP:0500230
Synonyms: High glycine levels in cerebrospinal fluid
Parent terms: is a Abnormal CSF glycine concentration

Genes with this phenotype in their diseases (8):
- AMT (aminomethyltransferase): glycine encephalopathy 2 (OMIM:620398, 1/1)
- BOLA3 (bolA family member 3): Multiple mitochondrial dysfunctions syndrome type 2 (ORPHA:401874, occasional); multiple mitochondrial dysfunctions syndrome 2 (OMIM:614299, 1/1)
- GCSH (glycine cleavage system protein H): multiple mitochondrial dysfunctions syndrome 7 (OMIM:620423, 6/6)
- GLRX5 (glutaredoxin 5): spasticity-ataxia-gait anomalies syndrome (OMIM:616859, 4/8)
- GLYCTK (glycerate kinase): D-glyceric aciduria (ORPHA:941, frequent)
- IBA57 (iron-sulfur cluster assembly factor IBA57): Multiple mitochondrial dysfunctions syndrome type 3 (ORPHA:363424, frequent); multiple mitochondrial dysfunctions syndrome 3 (OMIM:615330, 2/2)
- ISCA2 (iron-sulfur cluster assembly 2): Multiple mitochondrial dysfunctions syndrome type 4 (ORPHA:457406, occasional)
- NFU1 (NFU1 iron-sulfur cluster scaffold): multiple mitochondrial dysfunctions syndrome 1 (OMIM:605711, 8/8); Multiple mitochondrial dysfunctions syndrome type 1 (ORPHA:401869, occasional)
